Organism: Homo sapiens
Source: GTRD 20.06 (part 2 of 2)
Method: at least one ChIP-seq meta-cluster of the factor in the promoter, -1000 to +100 bp from the transcription start site

Bound genes, continued:
MED15P9 AC020922.4 TMED4 UBE4A ENSG00000267322 OAZ3 ENSG00000235280 KIF20A TSPEAR-AS1 RECQL4 PDGFB RASA1 NPRL2 ATAD2B FABP5 RAB8B LOC124904048 ECHDC1 SH3YL1 PTGDS TOP3A GSTM3 PACSIN2 RUSC2 RHBDF2
MICOS10-DT GTPBP6 RN7SL525P NBR2 GAS5 ENSG00000283619 SMDT1 SNHG33 SLC5A3 IVD SEMA4G ENSG00000228624 ALOX12P2 ANKRD11 RNF187 MALAT1 ZNF644 ENSG00000206828 TSN HAMP GADD45GIP1 ST3GAL1 TRIAP1 TBC1D13 BLOC1S1
TOP1MT AQP6 GEN1 ZNF567 DMKN STARD9 SNORD118 RPS14 ENSG00000225880 LOC124900339 ID2-AS1 CEP128 SRRM3 PGF SLC38A10 LRRC27 MAPRE2 MPV17L2 RNF213 DHX15 SNRNP48 FCGRT FBXL5 ZBTB24 MAPK8IP2
ADNP RPL23AP7 ADGRA3 WWTR1-AS1 RGS14 C1orf50 TASOR LHFPL4 ENSG00000204060 PLCH1 ENSG00000254860 ENSG00000283208 ENSG00000203761 NUDT19 PINK1 CDKN2C ECE1 IFT122 NXF1 DUSP6 FBXO24 PHAX CDC40 NAGK GPRC5B
UCKL1-AS1 HDAC11 FAAP24 WFS1 ZNF143 NKAPD1 ASB9 AMDHD1 BRME1 RHOB SOD2 CDC25C ENSG00000268750 WDR24 TRCR1 ZHX1 MED28 BORA SUPT7L IL5RA ENSG00000249141 MZT2B SNX33 ENSG00000260274 NDRG1
THAP7-AS1 DHX32 LRRD1 NFE2L2 UBA1 RPLP2 KCNAB2 RELL1 KBTBD6-DT ZFAS1 FRS3 TMEM220-AS1 MED7 CTXN2 TSC22D4 NICN1 ZSCAN26 LSM2 CDK12 ENSG00000273066 HTRA2 TBC1D8B PLCG1 RNU6-1276P HNRNPH1
TRIM4 MICB TM4SF19-AS1 FBXO15 ENSG00000279590 TBX3 CALD1 TMEM182 MCM8-AS1 NUP160 TMED9 METTL9 CHDH LOC124904634 TAS1R1 CHD2 LRRC8B TMEM39B TNFAIP8 SLCO4A1 TMA16 NFKB2 SAR1B KLHDC1 SNORD58B
MIR3189 CDK11B ANAPC15 TAMM41 TRMT13 AL513165.1 NAT9 AFG3L1P AMER3 DIABLO ENSG00000258101 TBC1D22A SLC29A1 LOC102724023 TMEM242 FOS ZNF778-DT KRAS SEMA7A TEX22 GVQW3 ZNF563 BET1 BIRC7 MSH5
GNPNAT1 AC073389.1 LGMN ENSG00000272710 CUTA ETV4 CXXC5-AS1 CLDN14 SCYL3 GADD45A ENSG00000237004 ENSG00000283590 AIDA GOSR2 FMO5 NEPRO-AS1 RHOG DENND4B TAF5 POLR3A DDX31 SERTAD3 PDSS1 DPY19L1 ENSG00000154874
TECR VMA12 SOX2-OT ENSG00000255968 ABCB6 SF3B6 CENPF PHYH CUL9 RHCE ITPKA LSM14A DHFR SRSF2 ASCC2 HSPA1B HIGD1A ZNF638 MTERF4 MIGA1 SRSF4 SSNA1 AC100778.3 NIPSNAP2 UBE2I
EPB41L4B SOWAHC ENSG00000254483 CDKL3 SARAF GSDMD FNTA TMEM232 AL356309.1 FAM86EP FOXJ3 PIKFYVE RNF2 ACTL6B BIRC6 CAPRIN1 NDUFAF5 LZIC SP3 ANKMY2 SLC17A9 YOD1 ITFG1 SNRPB2 LOC122526780
CCZ1B RB1-DT TTC19 PARN NDUFC1 GPHRB MORN4 CCDC57 ISG20L2 NPC2 PTCD3 DNAAF1 BSG ZFR CNN3 ADSL AC108751.4 CA11 EIF4EBP2 ATL2 ENSG00000228903 NCBP2AS2 SLC16A13 COPG2 USHBP1
AL627230.4 CASP3 LINC00957 PLA2G12A EARS2 RNF170 LINC00652 PGGHG POLR2I KLB ETV5 CLGN DCUN1D5 TLE1 ACOT13 NME1 DTX3L TRIR KCTD11 H1-10 ENSG00000271040 IDH1 MTMR10 CLTC POR
PRCD ANKRD36 LAMC1 MRPS23 LINC02321 ENSG00000200084 SESTD1 YIPF6 ASXL1 AC002456.1 PSMA1 PRR11 AC073263.2 LRRC8E ADCY7 UBE2D3 WDR1 MTAP AC010504.1 SCGN AGMAT RPS24 RIF1 DDHD1 SCP2
CPD CORO7-PAM16 PRKACB TARBP1 CPS1 PPP1R2 ENSG00000272693 ENSG00000263809 CLDN1 BLOC1S4 MIR618 ALCAM ENSG00000229498 RAB4A ARF6 ENSG00000271855 APOC3 WDR46 UNC80 MIR3142HG CCDC88A GUK1 TJP2 ANKRD20A5P ACSS2
SNX30 MROH1 STYX XKR9 ENSG00000277602 SUPT3H SNRNP40 PTP4A1 SOCS7 ENSG00000275198 RMP64 CAPG FOSB ZNF600 AL160291.1 AGFG1 CLDN12 MARCKSL1 GPR35 PKD1P6 UAP1 CPSF1 ACAP3 SMPD1 SNX25
ENSG00000230021 IFI27L1 BARD1 CEP57 NOMO3 LYZ NAB1 MARCHF4 RND2 WDR70 NAA20 CDC16 BRD3OS ARL5A AC125494.1 PAPOLG RFC5 ADAR B2M ENSG00000225138 NUTM1 MTA3 CENPW GPD1L CPQ
ANO8 AP3M2 LSS POTEF ATP23 ESYT3 METTL21A C22orf46P MRPL21 ATR GFOD3P BRF2 ENSG00000141979 TAOK3 E2F6 TYW3 DHX8 ARPC5L DYNC1LI2-DT FAM228B DMTF1-AS1 TMEM208 AL691403.2 ACAD8 RMND5A
REPIN1 VAC14 MYL12-AS1 USP24 TSEN34 SLC35E3 ZDHHC18 CDC37L1-DT DALRD3 OIP5-AS1 ABCD4 ATP1A1 RDH11 SPNS1 IVNS1ABP PARP16 TTC39B ZNF605 KDM1B TUBB4B RPL32 DTWD2 PTPRH SEC23A ENSG00000254678
TUBGCP6 PPM1M TUBB3 EXOC4 ZNF649 UBA6 TAB2 ZNF414 BRD8 PCM1 SNRNP27 HMBS ENSG00000280331 ENSG00000253582 AC131254.2 ENSG00000141858 NPIPA5 HTR1A NDUFAF3 EXOSC6 FSD1 PPIL6 KMT5C ZBTB12 MARS2
RFX1 ABCC5 SINHCAF CRYBG3 CRELD1 ESF1 ARMH1 ATP6V1A NGRN LINC01275 NDRG2 PEX6 RNU5B-1 FOXP4 SNORD25 ENSG00000228327 LANCL1 TMX4 GORAB ENSG00000226419 MAIP1 BASP1 CDK14 ENSG00000272741 SLC28A2-AS1
SSTR5-AS1 DCP1A DPH5-DT ZFP41 MON2 LINC02139 HBP1 TP53I3 DHX36 PHIP SNAP47 SF3A3 ERN2 LOC100505942 LINC00839 TERLR1 HECTD2 ZNF791 ASCC1 KLF11 DHDDS VPS33A TAF1D LACC1 GOPC
MAP1S PRO1804 ATOX1 CLDN16 PRKCZ NUMA1 ZFP36L1 MAN2B1 AC079305.1 ZSCAN25 LINC01990 MSH3 AADAT AL590867.1 SMOX KIF14 ZNF497 CCNDBP1 WDR90 ANKEF1 Z97653.1 ENSG00000245768 CENPS-CORT ERV3-1 MIR5588
TMEM205 KXD1 IDH3B ALAS1 ENSG00000250222 AL359397.1 PHKB PIBF1 CCDC14 SLC24A1 RNF146 SOX18 SEC24B EXO5 NUCB1 TSNARE1 ZNF775 CNOT8 POLR3GL MIEF1 HAGH CHD6 ENSG00000261886 AL138831.2 ENSG00000176933
PSMD7-DT ENSG00000258186 RPL18A FBXO21 ASB7 EMC1 USP8 TOP6BL SNAP23 KIAA2013 DLX4 STMN3 NPPB ALKBH8 ANKRD36C CYLD ENSG00000279446 HNRNPUL2 TMTC3 ENSG00000266575 HLA-L SERPINE2 KANSL1-AS1 NUAK2 RPL15
RPH3A STOML2 HCG18 NHLRC1 DTD1 HEMK2 GGT7 KANSL3 STIM1 CDV3 MDN1 JMY FBXL16 SMAP1 GSK3B-DT IFT140 CASC3 PIDD1 ENSG00000227110 AC064836.3 ADRM1 PSMG3 ARHGAP5 NSL1 BTBD1
RAMP1 CREM BUD13-DT AC145285.6 STYK1 PCSK1 ENSG00000226242 BAMBI PHRF1 SPTLC1 TBC1D20 BTNL12P BRCA1 LGR4-AS1 ENC1 PARK7 OCLN AC245014.3 PSMA2 ZFP36 CTNNBL1 LIME1 HDAC2 MTHFD2L SLC7A2
ZZEF1 MOK ZNF236-DT LINC01623 CKMT2-AS1 BABAM1 MRPL39 SDC1 MAT2A ANO6 AL356310.1 CPSF7 TUBG2 RAB11FIP1 MTF2 YY1AP1 ENSG00000139323 CLNS1A MPHOSPH10 GRAMD1A MRTFB DUS3L SPCS3-AS1 PDP2 AL023806.1
FAM21EP ENSG00000272645 ATG4B IQCC AC103952.1 MLEC NUDT6 STARD10 GATA4 PSMD3 TMED7 RANBP3-DT FAM157A C6orf62 C2orf42 XXYLT1 GTPBP2 RPL29 ZNF669 LOC107985532 NRM LINC02851 ENSG00000229947 KIAA0586 B3GALT6
AIMP1 SUB1 ENSG00000256028 AKR1A1 WWP2 TMEM63B ROCK1P1 CHCHD4 CYRIB ENSG00000259738 LRRC14 MAN1A1 ZSWIM9 ENSG00000197099 ZNF384 GDAP1 TKFC ALKBH2 CBX3 OMA1 MSANTD2-AS1 PMS2CL FASTK DUSP12 ACAT1
ZNF367 SCARNA16 ADM ZBED8L LHFPL5 CCR10 COPS6 THAP5 COMMD3-BMI1 NDUFC2-KCTD14 BX284668.6 CDC37 LIG4 RRP8 AIMP2 RECQL5 ABCA7 ORMDL3 PDHB SELENOP TMEM14A LOC105371083 PCNX4-DT BTAF1 JUP
FBXL2 CETN3 ANKRD42-DT ARHGAP40 ENSG00000258311 COPE ZNF581 SRD5A3-AS1 PABIR1 RNASE11 POLR3K MATCAP2 RPP21 RUNDC3A TNFRSF10B TRIM46 GTPBP4 MAP1LC3B CCDC30 ENSG00000237854 ENSG00000217862 RMND5B TTLL13 EPCAM TMEM59
MKRN1 SDC4 ENSG00000260927 UBA2 PAIP2 LETMD1 SKA2 AP3S1 RPUSD2 TMEM9B SLC36A1 ENSG00000275674 TMEM41A CCDC107 KIFC1 HID1 HDAC5 HOOK2 CHUK UBAP1 TBP NBR1 MIDEAS-AS1 SLC25A13 GTF2A2
ZNF490 IMPDH2 ENSG00000257808 TP53TG1 ENSG00000278013 TMEM256 VAV2 BANP H1-4 SAAL1 CCDC150 RRP15 AL445190.1 RSBN1 KATNB1 KPNA6 ZNF524 ENSG00000248275 CFAP57 ENSG00000220412 UBB FZD4-DT ATP5F1C ENSG00000278144 SLC39A7
RARS1 DDX19B HK2-DT NFYA TDRD7 EHD4 PCNX4 ENSG00000260729 RNA5SP60 DHX35 ZNF212 KLHL12 CCDC82 CASKIN2 SLC25A10 GIGYF2 TYK2 CEP89 MGRN1 SUN3 EXOSC3 DSCC1 PHF14 SPATA12 SEPTIN10
TTC16 IRF9 ZDHHC16 ATXN7 TACO1 IRF1 INHBA MTHFD1L TWF2-DT KLHL11 LITATS1 AC135178.4 ISCA2 R3HDM2 AKAP8 AFF1 MIR3649 BCAT1 YTHDF1 TNFRSF14 ARPC1A PELI1 TRNT1 ZNF292 LINC00240
PPP1R21 MORN1 CA10 ENSG00000257155 RPL7 TMEM69 CHERP AC114730.1 C3orf38 RPL17 TAT-AS1 ENSG00000252139 GPR158 CCDC102B TRPV2 ZNF76 LINC01767 ENSG00000272657 SLC35B1 ESAM-AS1 AL162311.3 WASHC2FP MBNL1 GPI TCEANC2
CHMP3 ST20 AP002761.4 DGKE RRM2 SFPQ CHPF2 NEU4 GPR146 DGKQ LENG9 CACYBP ENSG00000236255 CARD10 ZNF700 PRR14L Y_RNA SULT1A2 ABR GCFC2 STK11 DNAJA2 RFXAP VPS33B METTL15
ITGAE CCDC92B APLP2 FANCD2 MRPL1 FKBP7 PNMT C17orf75 DNAJB1 ENO3 CLCN7 TOMM20 ZMAT5 MET CASTOR3P ENSG00000214826 AP4E1 CPTP ZNF426-DT BAZ2A GNAO1 GNAS RPL23AP82 ZBTB34 DNAL1
TCF25 OSGIN1 ZNF692-DT TRNAU1AP ABCC6P1 DDHD1-DT BORCS7 CUL1 DUT ENSG00000272081 XPNPEP1 PRRG2 CAGE1 FADS1 GPR137C TCTN1 PAFAH1B2 TACC3 ACLY DIDO1 ARHGEF28 ENSG00000261431 ALG10 SPACA9 FRA10AC1
CALM1 MIR7973-1 HMGA2 NUDT3 AC016773.1 LINC01844 SCN3A LONRF1 SMNDC1 LINC00662 MAP3K8 BZW1-AS1 SNX1 ATP6V1B2 RAD50 SLC25A4 STAM-DT DCAF7 RAP1GAP ONECUT2 TMED6 KAT14 EAPP AC010735.2 SLC11A2
LOC105376060 RN7SK AC145285.3 RNY4P10 NUP93-DT WASF1 TXNDC12 BX539320.1 SFI1 L3MBTL1 B4GALNT1 MBOAT7 DNMT3A ANKRD42 SNX18 NGLY1 FBLN1 ZNF213 RNU5A-1 CPSF4 IKZF2 DOC2A ZKSCAN3 DEPDC1B CD99
AC017083.1 CDC27 CORO7 KPNB1 ING2 RHOQ CERS2 SLC12A2-DT WDR73 CLOCK SOX9-AS1 TIMP2 ZNF48 RPL12 DLGAP4 MRPS34 ENSG00000272273 SZRD1 FH ARID1A PRPF38A CPNE1 TPRKB TRIM74 REV3L
RPL13 RCN1 ZDHHC12 AL031710.2 GRM2 COA5 TRADD Z99572.1 ZNF19 SLBP ENSG00000249673 RAD52 CYB561D2 ASB13 HSPH1 SEC24A YME1L1 NAT8 HEATR5A PFN1 JSRP1 RPS10-NUDT3 DYNC1LI1 FANCL ZNF84-DT
ZSCAN16-AS1 BMS1 XAB2 BLOC1S6 VDAC1 LTBP3 HECTD4 ZSCAN16 TPD52 KIF1C DRC7 OBSCN-AS1 PLXNB1 MAP4K4 ENSG00000262481 SNF8 ZNF20 AP1B1 ENSG00000263063 EDF1 TBCD PLLP CD22 MORC2 CCNYL2
PKD2 TBC1D10B ENOPH1 EIF3D AP3B1 SIK2 NUFIP2 NAA60 PHC2 BLZF1 UBE2J2 ATF6 TLE2 RSRP1 EIF2B3 TAB1 VPS53 CAST CAPS2 SMPD2 WDFY3 EPRS1 SYNCRIP KIF16B ENSG00000267986
MRPL35 MAPK13 CLCN3 THAP4 APBB2 DDX11L10 PCBD2 PNPLA8 RARS2 LINC01970 RNVU1-15 VEZF1 ENSG00000282804 BMPR2 CDC42SE1 TNIP2 SRRM2 FAM135B DNAJA2-DT ANKHD1-DT ENSG00000256646 ZNF407-AS1 GTF2H3 COG3 NLGN2
ENSG00000253720 IL17RC OSCAR HK2 PTK7 INTU GTPBP1 SOX13 SMIM30 ZFAND2B PBX2 UTP11 BZW2 TMEM250 EIF2AK3-DT ANKRD16 VTN SPATA20 TMEM128 MED23 PEDS1 WDR36 MRGBP GNRHR2 MIB1
VWCE AL137802.2 ENSG00000236153 YDJC DDX24 POLG ZC3H7B ENSG00000269921 SKIDA1 NSMCE1 ENSG00000258982 NID1 SNHG5 ENSG00000227775 ZBTB48 YAF2 PNPO PIM1 HEATR6 PAF1 KRT18 ENSG00000236527 DBR1 PPIB ZNF425
PEG10 TMEM222 SNHG17 CDPF1 AC064807.3 ENSG00000267750 TPM3 RPS6KA4 CSNK1E ENSG00000226330 FAIM NUP153 LEMD3 STRN NIT1 PDE4A MEGF9 NSD2 RBM45 RPS10 FZD6 S100PBP MAPK11 PODXL2 UBE2Q1
HIST1H3C TROAP TRMO EBPL SETD1A PCBP1 TAMALIN TUFT1 ISLR2 ANKFY1 ITSN1 AAR2 ZNF77 OXSM HACD3 ST20-MTHFS PNPT1 TFCP2 ELOVL1 FRMD8 DUSP13B TBC1D9B VSIG10L CENPT FBXW5
ZBTB10 FIZ1 ATP6AP2 MTDH C2 ACSL6-AS1 LPCAT4 CCDC9 LOC729732 RIC8B RPS13 PMEL SPTBN1 GPR176 IKZF3 DGUOK SNIP1 NISCH AC004839.2 SAE1 ZRANB2 CCDC32 CSRP1-AS1 TMX3 CRAMP1
BTG1 TENT2 CARD19 PRDM10-DT ATG12 PSMA7 MICU2 MTNAP1 NKIRAS1 ENSG00000279362 SRPK1 H2AZ2 SNHG1 RANBP6 PLA2G4E-AS1 ZNG1E LMNA ATP13A4 LINC02210-CRHR1 MFAP1 KMT2C BAALC IRS1 CCDC51 DUS1L
RPL28 TRAF3IP2-AS1 UBE2V2 CRAT P2RX6 H2AZ2-DT MAN2C1 ZNF407 TBC1D19 ZFP37 CHST8 AGXT IGFBP6 FABP5P3 PMS2 CDCA2 AC087289.2 ZNF616 PPAT MIR4638 TOMM5 DHCR24 FZD9 ARHGAP45 RMDN1
LINC02128 PEDS1-UBE2V1 ENSG00000270024 SMIM12 KCTD14 CHTF8 MIR3678 ALDH3B1 EPB41 MTTP RANBP3 ELOVL6 PSPH CRIP1 HUS1 PLCXD1 VRK1 H2BC5 PPP1CA FAM20A ANKRD39 MC1R KBTBD2 CCDC146 LRRC59
SMOC1 SLC12A7 DECR2 ENSG00000259843 SLC39A13 NR1H2 RHOF PSMC3IP DOK6 MAN2A2 EGOT MKKS DENND10 BICDL1 TRAP1 NOL7 ARHGAP24 ACTA2-AS1 SUFU CBR1 CCT2 NPAS2 TRIP4 ENSG00000228616 ASTILCS
SNHG7 GLUD1 MIR4536-1 MAPK8 PLBD2 PLEKHG5 H2BC10 PDCD6IP POLR3B ZFAND4 PLA2G15 LSG1 SYNDIG1L CAPN12 GRIA2 SRRM2-AS1 TMEM179 FAM186A FAM3A TOP3B ACKR2 MRPL47 TDRD10 TMED7-TICAM2 ZNF749
SNORA50C HEMK1 FALEC SEZ6 CD68 COX10-DT RAPGEF1 RMRP TMEM50B ENSG00000280233 PIGT ENSG00000186184 SRBD1 HDGF RHBDD2 POLR2M AVL9 AIRIM SH2D3A MLH1 ZNF410 ENSG00000272502 SAMD4A DDX39B LDAH
ZNF552 AGPS MEX3D PPP1R37 SMG1P3 NOL11 TMEM87B NME1-NME2 POLR2J3-UPK3BL2 PSTK LNC-LBCS HMMR CCDC125 MRPS30-DT YBX3 SNX24 TM4SF1-AS1 SLC12A2 SCNN1A MASP1 TRIM11 HSPA9 MACROH2A2 PCID2 ABCD3
HYAL2 ARV1 GCLC STXBP3 NEAT1 ZNF266 ABCB8 RPF2 AC134043.2 AC010761.5 ACSS3 C6orf132 IFT25 CMTR2 ITGB5 JMJD4 NRAV DCTN1 DMTF1 ENSG00000261439 AMBP UQCC5 EXOC7 SNAP25-AS1 COX20
ZNF282 SYNJ2 ANKRD23 ARHGAP32 AL034428.1 PRDM10 ENSG00000274259 LOC124907890 SS18L1 IPO9-AS1 TRIM39 TMEM44 ZXDC ENSG00000166272 ENSG00000176222 H3-3B IGF2R SMG8 SETD3 NUBP2 PPFIA3 POLG-DT ZNF773 HDAC11-AS1 LOC105372253
GNPDA2 SLC19A2 PPP2R1A ACTB PTDSS2 TK2 FDX1 ATIC EFNB1 PHF19 LINS1 LGALS8 ZFAT SUMO1 ENSG00000256861 GFM2 PGAM5 FOXP4-AS1 CRLS1 ZRANB2-DT MGAT1 ORC2 RPL18P11 TCEA2 ENSG00000252211
EVI5 LMCD1 ENSG00000167807 DRC4 SLC39A14 RABEP1 ASPSCR1 AEBP2 DDX51 PTBP1 AL451007.2 SMAD4 NET1 AC008443.4 TMEM169 ENSG00000242759 METTL5 H2AC17 RN7SL774P ZNF527 HSP90AB1 TBC1D14 SNX9 RPS16 RCC1L
ELMOD2 ZNF709 DCAF1 BCL6 TOLLIP AAMDC MIR3912 TDRKH LGALS3BP THAP3 SYPL1 DPH6 KAT5 RRP12 LINC01128 ZGRF1 KHSRP C10orf88 ENSG00000225969 SGTA GUSBP1 SPIDR PIH1D2 EIF1AD MMD
NOL4L ZC3H11A ITGB1BP1 ENSG00000228293 PGAM1 SLC16A6 C5orf63 FAM117B OSER1 SNHG31 SHMT2 SDCBP ADPRHL1 ENSG00000244255 STXBP5-AS1 SPATA1 INO80 AC093752.2 FASTKD5 SPON2 SPA17 DPH1 APOBEC3B SCNN1G TRMT6
CCDC40 ADPRS YIF1A DYRK3 RAP2B ORC5 RPS6KC1 KCMF1 VPS25 CTNNB1 CLEC16A TMED1 FOXM1 KCNH6 VPS33B-DT STAU2 SOCS6 ADAM17 EEIG1 CITED2 TBC1D2 ENSG00000178636 ZNF572 RFC1 NOC4L
ENSG00000228801 MED15 ZNF350 CKS2 INTS5 LRRC75B PLEKHM1 KLHL10 AL360012.1 GUCY1A2 TAF1C ENSG00000276141 LY6G5C SNORA7A PBK PDZD9 SCARB2 SAP30 TNRC6B CEBPA-DT GK5 CDK17 ENSG00000255921 OSCP1 AC091271.1
MARK4 IDH2 FTCD SMCR8 COX8A MSH6 LINC02880 TMEM101 MEST CDC25B PER2 AC084809.1 TEP1 LINC01140 TRA2B CIMIP5 YWHAG FSTL3 ANKRD13D ENSG00000229291 RPL23AP21 TUBA1B QPCTL ABITRAM ENSG00000283196
SLC67A2 FOXO3 PRMT2 RASD2 TOLLIP-DT PHF7 ENSG00000282870 ADAMTS17 AC007881.3 ESRP2 STAP2 ACACA KPNB1-DT AARS2 ZSCAN29 ENSG00000283352 ATP2B1 TZMP1 ENSG00000260498 MIR3181 HGD LOC124904154 TNS2-AS1 FBL ZFYVE19
PHF3 DAB1 EIF5B CKLF POP1 SLC26A2 NLRX1 CHCT1 POLDIP2 MTHFS PGRMC2 GRB2 LENG1 AL137009.1 ICAM1 LIG1 TMEM181 FCHO2 MFSD12 MARCHF5 MXI1 AATF BRPF3 RNASE4 SNORA24
SPCS2 SMAD7 GPR6 IP6K1 TRPC7 LDB1 PPP1R12A EIF5A GSK3B SWI5 CENPS PATL2 WDR74 NDUFB3 TXNDC17 NXPH4 SHANK2 ITM2C ATP1B3 HSPD1 ENSG00000257052 LOC124904695 PES1 YPEL5 ZNF84
FAM47E ENSG00000228015 SMAD3 MILIP TMEM263 POLR1H EXD3 ANAPC7 DTWD1 VTRNA1-1 HEBP1 PIGBOS1 EFHB USP31 AAK1 KRT8 PIGB AGAP1 RPL38 ENSG00000248161 SLC25A16 SMN2 PLEKHA8P1 CLPTM1 LDLR
UBA52 CCDC77 NCBP3 DPY19L3-DT ENSG00000156273 HYCC2 BCAM TPI1P2 ENSG00000260342 STKLD1 ENSG00000214439 SNRPN UBXN2B DAP3 UTP18 ENSG00000268889 AP2B1 SCG3 EFNB2 ENSG00000213888 MLH3 CSPP1 CDH23 RNU4ATAC KLHL8
KCNK12 STAT4-AS1 NRBF2 ZNF782 DTNB RSF1 ZNF184 SCG2 CARS1 ENSG00000241146 ZNF217 ENSG00000227482 MAPK1IP1L PFKFB2 JAKMIP1-DT WTAP STC2 MRGPRG-AS1 TUT4 NQO1-DT CMTM6 LINC01770 EIF4EBP3 GALE AASDH
NFATC2IP HMGCS1 TARDBP POLR2H HHATL FAM76B INTS2 PTPRS NCK1 SNTB2 C19orf38 KAT6A ENSG00000268858 ZNF584 AC133550.3 ZNF780B UQCC1 SPRYD4 C6orf89 FAM234A ERO1B FBXO36 NIBAN3 ENSG00000280571 TMEM263-DT
SNHG11 GIT1 CLIC1 LYPLA2 CLIP1 C1QL1 ZNF232 SALL1 ENSG00000258017 SMG6 DNTTIP1 NRSN2-AS1 ATP2A2 RPS9 ZC3H12A ZBTB26 ORC3 ENSG00000266959 EXOSC1 CFAP43 CBX4 STX11 NCAPG2 KCNB1 RBM48
AP001160.3 LHX3 NBPF19 LCA5 STRBP AP3B2 TRIM41 RPE CUL3 RANBP9 FLJ33534 ENSG00000233203 TM4SF1 SNURF DDX19A-DT PRKRA RNF19A WDR82 AC008764.6 DCAF11 ZNF593 NR2F6 SPRY4 COPS7B DPEP1
EIF3M DNAJB9 FGFR3 BAIAP2 ENSG00000274269 ENSG00000231160 BSDC1 PRR3 ZNF473 ENSG00000254929 GTF3C3 GBX2 RPS21 SNAI3 ARFGAP3 UBTF GRPEL2 NDUFV1-DT RNF103-CHMP3 ATXN2L CARMIL2 CDK5RAP1 ENSG00000230185 AC134682.1 SREBF1
SLC38A12 ENSG00000267179 AL354707.1 EMC8 AC019131.1 SLC39A8 THTPA GEMIN6 BMERB1 COL6A4P1 SLC16A5 KIFC3 NRF1 GBA2 DNAJC2 BCDIN3D-AS1 C18orf54 TBX2 ERN1 NT5C3A LOC105370103 SLC22A23 SPAG8 TIPIN MLYCD
PRDX4 DYRK2 KAT7 ENSG00000256377 LINC01600 BRI3 H3C10 SRP54 DMTN TSPAN12 CADPS MRPS35 ENSG00000276087 IST1 DCUN1D4 ENSG00000274322 ENSG00000269307 WASHC2C LINC02458 ENSG00000259784 CAMLG SHC1 TEX14BP PRPF3 MPND
CTNNA1-AS1 ENSG00000228274 TSKU-AS1 TFPI NCBP1 PPP2R3B RN7SL429P ST6GALNAC2 DCPH1 PSMB5 MCEE FO704657.1 ZFP64 PKP4 ZNF333 SYP CHP1 TAOK1 LINC01251 PRKAR1A NPRL3 TXNDC16 RNA5SP146 IFT56 TEN1
GOT1 TRAK1 SLC1A4 AL358933.1 ENSG00000180385 MIS18BP1 SACK1D EPC1 ENSG00000206120 DDX5 PJA2 TMEM203 PCYT2 ENSG00000278953 RABEP2 SORL1-AS1 ENSG00000237601 CDK18 NR1H3 DZANK1 GSTO1 SUGT1P4-STRA6LP XYLB TRIM69 CAMP
RAB3C AC023790.2 UBFD1 XTBD1 RNF149 KAZALD1 SIL1 SENP2 SEC63 RIOK3 ENSG00000223478 NCK1-DT ENSG00000273432 ATAD3B GLRA1 CCDC148 AP001437.1 ANKRD50 MALSU1 ZBTB17 VRK3 ENSG00000267653 CEPT1 GOLGA8B PSEN1
AL135905.1 VRTN ATP5IF1 FOCAD-AS1 CPSF4L AHSA1 GNAO1-DT RPS6KA1 SLC25A36 MAP3K13 NOL10 STX1B LINC03011 NFE2L1-DT RNF111 EXD1 GGPS1 ARHGEF17 GTPBP3 CCDC117 TNRC6C-AS1 H2BC17 PPARGC1A TRIB1 CADPS2
ENSG00000259164 ATP5MC1 AC010761.6 TPP1 CPSF2 SOD1 MTFMT LOC101927572 PDE3B CEP20 PLOD2 DAGLA MYPOP SMARCD1 AC118754.2 RPH3AL KBTBD3 ZC3H7A GZF1 PRICKLE3 TAF4 INTS11 C19orf44 ZNF556 CERS5
DPM2 ENSG00000267340 AC009133.2 AC110769.2 TMEM170A AC132872.1 TEAD4 MYCBP2 SNX13 AHI1 TMEM39A ENSG00000251445 GINS2 CATSPERD SLC35E2B SLC38A7 DUSP10 THOC3 PROCA1 ENSG00000272195 DUT-AS1 LEO1 B4GALT7 FN3KRP MCAM
G2E3 ZNF629 ENSG00000259353 TIMM44 PALM GDE1 MIR4258 KLHL32 ITPR2 CCDC159 TUBGCP5 LOC283683 ZNF767P KIAA0753 ARHGEF11 DUS4L AC142472.1 GOLT1B ENSG00000279491 AASDHPPT ATAT1 SUGT1P4-STRA6LP-CCDC180 UTP23 HSPE1-MOB4 MASTL
FNIP2 NT5DC2 SIAE PGBD5 ENSG00000261054 TSGA10 NDUFAB1 VAMP1 RABL2B ACP2 RAB11A PHACTR4 POC1A PRLHR LRRC51 NFKBID CAMTA1 ZNF395 GDPD1 CPVL PIP5K1B IPMK PSME1 TSTD2 ESPL1
TBC1D15 RPL37A-DT ARL8B RBM34 TBPL1 SIKE1 PIGP ZNF337 MIR4479 ENSG00000279140 ENSG00000247844 FAAH PRMT7 AC005229.4 CCDC86 TPPP ZNF432 RNMT PHF1 TMEM53 MIR3180-4 CHFR VAMP3 DCP1B KNSTRN
MAPK14 FARP2 ACAP2 POGLUT1 ENSG00000261832 POLR1HASP POLN SMARCD2 CRYZ BRAF FIRRM MIR3944 CCT6P3 RPS6KA5 METTL14 SLC7A5 GNPTG AASS YPEL3-DT CDIP1 LMBRD2 ENSG00000282988 AL354861.3 HEXD ZDHHC6
DYNC1H1 PPP3CB-AS1 GTF2A1-AS1 KDF1 ABT1 YJU2B SDF4 YAP1 MIR9-3HG HISLA AC074327.1 CYBA ING1 TBC1D24 ENSG00000253477 CCDC134 MCM7 MEAK7 AC022400.4 VGLL4 HNRNPLL NAA50 NEK1 RPL7A SUZ12
AC068831.6 HSD17B11 MSRB1 WDR31 PUSL1 MRPS14 ERVK3-1 SNORA48 TJAP1 WAC BMF GTF3C1 COX11 GSN PCED1A ENSG00000258404 AGFG2 ING4 ZBBX ALKAL2 ZFPL1 SLC18B1 ZNF319 PLEKHG3 MIR4713HG
AHSG TMEM97 INPP5D ENSG00000259171 POLE2 AMZ2P1 ATP5ME TCFL5 MRPL16 MBD3 HCG25 RGP1 MARF1 ENSG00000255508 TTC38 GRHL1 ADAM10 AMDHD2 DBF4 ZFP14 KEAP1 ZNF30 ENSG00000267001 NKD1 ZBTB37
RAB22A ZNF468 RAB40C SERP1 LINC01607 ENSG00000271335 PKM IL34 EPN3 SRPRB NUDT16 DHX30 DNAJC12 PITRM1 PHF11 COMMD7 ZNF740 NPM2 C19orf73 RNASEH2C ZC2HC1A LIN7B FLCN EPHB3 COMMD6
KCTD9 CERS6 UNC13D COX7A2 RAB24 LOC105369167 ENSG00000234678 KLHL22 DHRS7 CARF RNU5A-8P RAB40B LMNB1 NXN TMEM165 TTC39A UBAC1 SYNM LOC124900275 MICAL3 ACAA2 FRG1CP LRIG2 RRM1 TRAPPC4
MIR4672 NARS1 CYP8B1 GPX4 SIPA1L3 SPACA5 AMN1 C19orf53 DNLZ ZC3H6 CTDSP1 DDX11 LSR AC132217.1 ALDH4A1 SYNE1 APPL2 PPIL3 AURKAIP1 SLC25A30 MYH9 CYTH1 RBCK1 GATC PPFIBP1
SEH1L ENSG00000270876 ANKHD1 RSRC2 NEUROD4 TMEM38A U8 LOC124904613 FAM13A FLJ30679 LIPH CHRAC1 KCNC3 TTC14 MRPS18C TUBGCP4 UFSP1 ENSG00000272869 ENSG00000272663 ZNF260 AC068473.5 DAGLB AGO3 RALGPS2 KCNH1
ENSG00000282527 AC137834.2 THAP11 MIR3613 GINS1 AC092675.2 SMG1P5 ITPR1 SPIRE1 MAPK6-DT CCDC66 MED17 NME6 DBT GNPAT YTHDC2 RNA5SP283 PLEC WNT2B KIAA1958 SKP1 POC5 C8G SLC22A5 DBNL
BCAS1 DLST ZER1 BCKDHB SAXO5 AC097532.2 BTBD3 ERC1 CCDC183 SPTBN4 CPLX3 ACADS ELL3 RGS9 ABCC6 YAE1 UBE2K PTPMT1 AL445490.1 VPS9D1 IL5 TRIM26 ENSG00000272524 AC103724.3 COMMD1
SEPTIN7P13 PPP1R3E ATAD1 FABP3 TIMM21 MESD TRIM65 PKLR PDK4 EME2 EPHA2 VARS2 ITGA9-AS1 LOC124901355 EIF3I ADK CLK2 LSM5 PTPRN BAP1 ADAP2 GEMIN7 PAIP1 ATG2A DEPP1
CUL4A DHRS1 RSAD1 SNU13 ASL CETN3-AS1 AC009163.7 LYSMD4 SLC25A15 DUSP5 ENSG00000223935 C4orf36 ITIH5 ENSG00000220804 JRK RNU1-1 POGK AP1G1 POFUT4 LOC124905119 GOLGA2 PDXK FOXO1 LOC102724087 ENSG00000272556
NPM1 AL050320.1 IFT88 ENSG00000259060 ENSG00000224032 PTPA ENSG00000280129 ANAPC2 RNVU1-7 LYST CYREN PHF5A SMC3 SLC2A14 DMGDH MTBP SLC9A3-OT1 POLR2J LFNG AC106739.1 EIF5A2 AL592295.4 AC233992.3 AL160313.1 HIP1
PLEKHA1 EEF2 E2F3 GLI4 RPP25L AC067750.1 NKX2-1 FKBP1B AC007250.1 MGST3 SCN9A ENSG00000224093 ENTR1 VTRNA1-2 ADGRG6 IPO9 CNIH2 AKAIN1 ZCCHC9 C11orf68 METTL6 ENSG00000271888 PSMB6 MSRB2 SDC2
TMEM42 HOOK3 AGK-DT COG5 SEC22A FUBP3 TSPAN4 ZNF428 AP000350.5 CLPTM1L HTR5A ZNF280C LINC00620 HEXIM2-AS2 FAM185A SNORD26 KLF7 TNKS2 ENSG00000264404 PGAP2 AP004609.3 CCNC AHR ELOVL2 METTL3
SBF2 ENSG00000281311 PET100 PPP1R16A PLEKHN1 MAP2K2 DNMBP TACC1 KCNQ2 MIR132 PRPSAP1 SCD THAP12 SAYSD1 TMEM106B AC109322.1 CHMP4C MUL1 TRAF7 AC004771.4 MRPS15 CREB3L4 TRIM13 LINC02532 CRIP3
P2RY2 ACO2 TLCD1 RNU4-2 OTUD1 HEATR1 SFSWAP TET3 STAG3L3 ENSG00000260000 ITPRIPL2 TLCD3B SSR4P1 LINC02210 BPHL USP39 TMEM216 ALKBH6 RFC2 JTB-DT MCRIP1 EIF4ENIF1 ETFRF1 ENSG00000249540 C1QTNF1-AS1
COMMD8 ALG10B ZBTB35 ENSG00000248925 POP4 GRHPR TXNL4A SEC16A MTHFD1 SNORD43 MAML1 SGK3 MRPL13 PLEKHA4 HMOX2 PRKAG1 ZDHHC3 CRKL HSPE1 SLC7A7 INTS3 MAP3K3 CAPN10 ITPR3 ENSG00000259349
HSP90AA1 SCRT1 TNRC6C ZNF621 HMCES UXS1 CCPG1 MAHAC PTK2 RCOR1 DNAJC19 ALDH5A1 MKNK1 OSBP2 NDC80 ENSG00000258446 LPGAT1-AS1 RRAS2 NOP10 TPM1 DNTTIP2 TNPO3 C14orf119 FKBP9P1 MCRS1
PMF1-BGLAP TEN1-CDK3 ATF1 H2BC16P AKT1S1 CHN1 FAM227B ENSG00000247199 BAK1 TPD52L1 FHL1P1 ANKRD34C-AS1 HES6 AC083880.1 TGFBR3L CCDC126 ANAPC16 DLC1 DGAT1 MRPS10 SLC71A1 IPO4 USPL1 AC110285.6 RPS23
RNF141 CPE ZFAND1 FKBP2 MOCS2 ENSG00000233825 AC008686.1 MAP4K1 PCLAF ENSG00000275944 PLEKHM3 RNF227 WDR48 SNRPD2 NEDD8-MDP1 TMEM94 USB1 MARK2 SPTY2D1 IGDCC4 ODF2 AMBRA1 NBEAL1 NDUFV1 FAM169A
GTF2H4 MGAT5 INPP1 CLN6 ADIPOR2 RNVU1-31 ERCC5 SPOCD1 COTL1 LOC105376944 ZMYND19 GSTA4 LZTR1 LGALSL ARHGAP22 ID2 TSR3 KRTCAP2 GOT2 COBLL1 EXOC3L1 AGBL5 DRD3 METTL13 SDHB
PEBP4 SLC27A5 ACACB PSMG1 ARRDC4 MIR7-3HG SPATA2L PFDN1 TRMT11 SRCIN1 JAML LOC107984851 ENSG00000275395 NDUFS8 ENSG00000182057 ACVR2A AP001107.3 METTL25B MTCH2 ENPP3 SLC25A28 RPL17-C18orf32 ENSG00000238279 ENSG00000237436 CHST14
ZNF839 AC011005.4 TMEM179B CNDP2 NPPA-AS1 ENSG00000228043 ENSG00000213204 PKN3 ENSG00000231304 STAT1 MFSD11 DOLK GLYCTK SNX14 ENSG00000242073 OARD1 ZNF251 CNKSR3 ENSG00000203441 CRTC1 TDP2 RABGEF1 JADE1 TUBA1C FBXO38
AKTIP CHIC2 ACBD5 ZNF445 PARP10 ENSG00000280671 CHMP5 RDH10 RNF220 LRRC41 ZFYVE9 PECR SMARCC2 HEY2-AS1 SDHAP4 UGDH SMPD3 ZNF747-DT ENSG00000235501 SERPINB6 SLC44A1 PROX1 NDUFB9 ARHGEF7 BEND6
PDIA6 EIF2AK1 XPC EPAS1 DNPEP-AS1 ANLN GAR1 SLC27A2 AMN1-AS1 KIAA1586 OAS3 RB1CC1 B3GNT6 NIF3L1 ENSG00000261514 CCT4 ENSG00000248092 SNORD59A S100A11 GSTCD ENSG00000175170 ARHGAP12 GFM1 RAB18 BHLHA15
HACL2 NFIL3 AGBL5-AS1 LMO1 ENSG00000228201 AC009961.1 INTS12 LINC01586 AMZ2 SLC2A1 DNAJC10 ZKSCAN2 LIPA WIZ C20orf96 ENSG00000260475 AL365436.2 TASOR2 OAZ1 RAB11FIP5 USP54 RESP18 EBF4 ENSG00000270299 HRGP1
RN7SKP114 ATP1A1-AS1 DENND4A DDHD2 CPLANE2 EP400P1 IKBKB MIER3 BCL7C AC131235.3 TNPO1 CYP4F11 IKZF4 MVD ELP1 AC010913.1 PCF11 OPRM1 VCP HSF2BP PLK2 ZNF878 RFFL CSRP1 AL121761.1
ACSL6 UGT2A3 ENSG00000245910 ENSG00000280194 AL357140.2 BKGD PIP4P1 MANBAL

Factor: MYRF (myelin regulatory factor)
